# PMC7338441-41419 2020 2723 MOESM3 ESM.docx-0-ABL1 ABL1

Organism: Homo sapiens
Source: Enrichr library Rummagene kinases
Set type: gene sets mined from supplementary tables of open-access papers
Resource: https://rummagene.com/

Genes (61):
- RXRA (retinoid X receptor alpha)
- H3C15 (H3 clustered histone 15)
- PRKD1 (protein kinase D1)
- SMAD3 (SMAD family member 3)
- CD79A (CD79a molecule)
- PAX5 (paired box 5)
- H3C14 (H3 clustered histone 14)
- GATA1 (GATA binding protein 1)
- NF1 (neurofibromin 1)
- H3C13 (H3 clustered histone 13)
- U2AF1 (U2 small nuclear RNA auxiliary factor 1)
- BCL2L11 (BCL2 like 11)
- INSR (insulin receptor)
- PPM1D (protein phosphatase, Mg2+/Mn2+ dependent 1D)
- KDM5A (lysine demethylase 5A)
- SOX10 (SRY-box transcription factor 10)
- CTNNB1 (catenin beta 1)
- TET1 (tet methylcytosine dioxygenase 1)
- CDKN1B (cyclin dependent kinase inhibitor 1B)
- IGF2 (insulin like growth factor 2)
- NPM1 (nucleophosmin 1)
- TOP2A (DNA topoisomerase II alpha)
- HGF (hepatocyte growth factor)
- EP300 (EP300 lysine acetyltransferase)
- FLT3 (fms related receptor tyrosine kinase 3)
- ERBB4 (erb-b2 receptor tyrosine kinase 4)
- KMT2B (lysine methyltransferase 2B)
- CYP19A1 (cytochrome P450 family 19 subfamily A member 1)
- ROS1 (ROS proto-oncogene 1, receptor tyrosine kinase)
- MRE11 (MRE11 double strand break repair nuclease)
- PIM1 (Pim-1 proto-oncogene, serine/threonine kinase)
- WNT5B (Wnt family member 5B)
- MUTYH (mutY DNA glycosylase)
- NUDT15 (nudix hydrolase 15)
- SETD2 (SET domain containing 2, histone lysine methyltransferase)
- FANCG (FA complementation group G)
- BRCA2 (BRCA2 DNA repair associated)
- FGF3 (fibroblast growth factor 3)
- CIC (capicua transcriptional repressor)
- ALK (ALK receptor tyrosine kinase)
- H3C2 (H3 clustered histone 2)
- ARID2 (AT-rich interaction domain 2)
- STAG2 (STAG2 cohesin complex component)
- CBFB (core-binding factor subunit beta)
- ETV6 (ETS variant transcription factor 6)
- XRCC2 (X-ray repair cross complementing 2)
- MAP3K13 (mitogen-activated protein kinase kinase kinase 13)
- HRAS (HRas proto-oncogene, GTPase)
- SYK (spleen associated tyrosine kinase)
- RECQL (RecQ like helicase)
- RAD51C (RAD51 paralog C)
- NUF2 (NUF2 component of NDC80 kinetochore complex)
- DDR2 (discoidin domain receptor tyrosine kinase 2)
- AXIN2 (axin 2)
- LTK (leukocyte receptor tyrosine kinase)
- PIK3C2B (phosphatidylinositol-4-phosphate 3-kinase catalytic subunit type 2 beta)
- GNAS (GNAS complex locus)
- ETV5 (ETS variant transcription factor 5)
- MED12 (mediator complex subunit 12)
- E2F3 (E2F transcription factor 3)
- PTPRS (protein tyrosine phosphatase receptor type S)

Study: PMC7338441
